microRNA set: bile acid biosynthetic process (GO:0006699)
Species: Homo sapiens
Database: miEAA, GO Annotations indirect mature

microRNAs (272):
hsa-miR-302a-5p, hsa-miR-4468, hsa-miR-30e-3p, hsa-miR-3122, hsa-miR-7113-3p, hsa-miR-6760-3p, hsa-miR-335-3p, hsa-miR-4804-3p, hsa-miR-301b-3p, hsa-miR-4671-3p, hsa-miR-665, hsa-miR-3156-3p, hsa-miR-3157-5p, hsa-miR-5590-3p, hsa-miR-223-5p, hsa-miR-6780a-5p, hsa-miR-4422, hsa-miR-3713, hsa-miR-4477b, hsa-miR-130a-3p, hsa-miR-6511a-5p, hsa-miR-4469, hsa-miR-455-3p, hsa-miR-4720-3p, hsa-miR-142-5p,
hsa-miR-17-5p, hsa-miR-5693, hsa-miR-1910-3p, hsa-miR-335-5p, hsa-miR-6499-3p, hsa-miR-6807-3p, hsa-miR-6513-5p, hsa-miR-6894-5p, hsa-miR-6133, hsa-miR-3192-3p, hsa-miR-1247-3p, hsa-miR-21-5p, hsa-miR-424-5p, hsa-miR-6799-5p, hsa-miR-4662a-5p, hsa-miR-296-3p, hsa-miR-3612, hsa-miR-6840-3p, hsa-miR-4728-5p, hsa-miR-3689c, hsa-miR-1827, hsa-miR-449b-3p, hsa-miR-204-5p, hsa-miR-3689b-3p, hsa-miR-6083,
hsa-miR-4705, hsa-miR-622, hsa-miR-7847-3p, hsa-miR-450a-1-3p, hsa-miR-4437, hsa-miR-6720-3p, hsa-miR-6890-3p, hsa-miR-4510, hsa-miR-1-3p, hsa-miR-340-5p, hsa-miR-4776-3p, hsa-miR-27b-3p, hsa-miR-320a-3p, hsa-miR-15b-5p, hsa-miR-4307, hsa-miR-4512, hsa-miR-7152-5p, hsa-miR-6849-3p, hsa-miR-125a-5p, hsa-miR-6770-5p, hsa-miR-6085, hsa-miR-4301, hsa-miR-6867-3p, hsa-miR-1307-3p, hsa-miR-1273h-5p,
hsa-miR-4642, hsa-miR-6079, hsa-miR-3666, hsa-miR-2467-3p, hsa-miR-505-3p, hsa-miR-3658, hsa-miR-5003-3p, hsa-miR-6808-5p, hsa-miR-1252-5p, hsa-miR-138-2-3p, hsa-miR-6764-5p, hsa-miR-377-5p, hsa-miR-215-5p, hsa-miR-103b, hsa-miR-186-5p, hsa-miR-2276-3p, hsa-miR-6807-5p, hsa-miR-651-3p, hsa-miR-6893-5p, hsa-miR-650, hsa-miR-3163, hsa-miR-3650, hsa-miR-6073, hsa-miR-3924, hsa-miR-6779-5p,
hsa-miR-203a-3p, hsa-miR-4295, hsa-miR-9-5p, hsa-miR-1260a, hsa-miR-26a-5p, hsa-miR-3689a-3p, hsa-miR-5193, hsa-miR-196b-5p, hsa-miR-4756-3p, hsa-miR-181c-5p, hsa-miR-6832-3p, hsa-miR-124-3p, hsa-miR-1915-3p, hsa-miR-383-3p, hsa-miR-195-5p, hsa-miR-181a-5p, hsa-miR-181d-5p, hsa-miR-4519, hsa-miR-511-3p, hsa-miR-4745-3p, hsa-miR-130b-3p, hsa-miR-4786-3p, hsa-miR-4733-5p, hsa-miR-4762-3p, hsa-miR-660-3p,
hsa-miR-7977, hsa-miR-6516-5p, hsa-miR-6504-3p, hsa-miR-4649-3p, hsa-miR-4712-3p, hsa-miR-297, hsa-miR-6765-5p, hsa-miR-4293, hsa-miR-16-5p, hsa-miR-1260b, hsa-miR-33a-5p, hsa-miR-6878-5p, hsa-miR-4685-3p, hsa-miR-302f, hsa-miR-4287, hsa-miR-1304-3p, hsa-miR-30d-3p, hsa-miR-6746-5p, hsa-miR-26b-5p, hsa-miR-5680, hsa-miR-7106-5p, hsa-miR-3913-5p, hsa-miR-492, hsa-miR-769-5p, hsa-miR-181b-5p,
hsa-miR-149-3p, hsa-miR-3179, hsa-miR-34a-5p, hsa-miR-5197-3p, hsa-miR-211-5p, hsa-miR-4311, hsa-miR-6813-5p, hsa-miR-497-5p, hsa-miR-6077, hsa-miR-4517, hsa-miR-3689d, hsa-miR-4773, hsa-miR-4722-5p, hsa-miR-6883-5p, hsa-miR-365a-3p, hsa-miR-5011-5p, hsa-miR-6785-5p, hsa-miR-142-3p, hsa-miR-3184-3p, hsa-miR-671-5p, hsa-miR-6749-3p, hsa-miR-3074-5p, hsa-miR-219b-3p, hsa-miR-192-3p, hsa-miR-1296-5p,
hsa-miR-3154, hsa-miR-548e-5p, hsa-miR-940, hsa-miR-6867-5p, hsa-miR-30a-3p, hsa-miR-4771, hsa-miR-1266-3p, hsa-miR-1298-5p, hsa-miR-30c-2-3p, hsa-miR-6129, hsa-miR-567, hsa-miR-4433b-3p, hsa-miR-3151-3p, hsa-miR-4740-3p, hsa-miR-4433a-3p, hsa-miR-155-5p, hsa-miR-30c-1-3p, hsa-miR-4786-5p, hsa-miR-122-5p, hsa-miR-190a-3p, hsa-miR-7844-5p, hsa-miR-7151-3p, hsa-miR-4638-5p, hsa-miR-1277-5p, hsa-miR-4283,
hsa-miR-4284, hsa-miR-574-5p, hsa-miR-6895-5p, hsa-miR-6760-5p, hsa-miR-1252-3p, hsa-miR-1208, hsa-miR-4768-3p, hsa-miR-6873-5p, hsa-miR-3646, hsa-miR-3672, hsa-miR-193b-3p, hsa-miR-6858-3p, hsa-miR-15a-5p, hsa-miR-6127, hsa-miR-454-3p, hsa-miR-4762-5p, hsa-miR-3160-3p, hsa-miR-4487, hsa-miR-422a, hsa-miR-10a-5p, hsa-miR-6130, hsa-miR-7856-5p, hsa-miR-6777-3p, hsa-miR-877-3p, hsa-miR-6835-3p,
hsa-miR-1304-5p, hsa-miR-6771-5p, hsa-miR-6864-3p, hsa-miR-32-3p, hsa-miR-30b-3p, hsa-miR-4703-3p, hsa-miR-188-3p, hsa-miR-3133, hsa-miR-6771-3p, hsa-miR-670-3p, hsa-miR-539-5p, hsa-miR-7852-3p, hsa-miR-6741-3p, hsa-miR-532-3p, hsa-miR-146a-5p, hsa-miR-4711-5p, hsa-miR-4455, hsa-miR-4514, hsa-miR-217-5p, hsa-miR-4695-5p, hsa-miR-4692, hsa-miR-558, hsa-miR-4268, hsa-miR-4700-3p, hsa-miR-3938,
hsa-miR-92a-3p, hsa-miR-103a-3p, hsa-miR-4691-3p, hsa-miR-6507-5p, hsa-miR-7160-3p, hsa-miR-4757-3p, hsa-miR-1538, hsa-miR-887-5p, hsa-let-7b-5p, hsa-miR-6731-3p, hsa-miR-1183, hsa-miR-6851-5p, hsa-miR-24-3p, hsa-miR-6086, hsa-miR-6788-5p, hsa-miR-4795-5p, hsa-miR-192-5p, hsa-miR-6838-5p, hsa-miR-662, hsa-miR-6828-5p, hsa-miR-301a-3p, hsa-miR-759
